positive regulation of extrinsic apoptotic signaling pathway in absence of ligand
Mus musculus, Gene Ontology annotations

Any process that activates or increases the frequency, rate or extent of extrinsic apoptotic signaling pathway in absence of ligand.

Identifier: GO:2001241
Synonyms: positive regulation of extrinsic apoptotic signalling pathway in absence of ligand
Parent terms: is a positive regulation of extrinsic apoptotic signaling pathway; is a regulation of extrinsic apoptotic signaling pathway in absence of ligand
Regulates: positively regulates extrinsic apoptotic signaling pathway in absence of ligand
Aspect: biological process
Evidence codes: IDA direct assay; IEA electronic annotation; IMP mutant phenotype; ISO sequence orthology; ISS sequence or structural similarity

Genes annotated directly (15):
- Bax (BCL2-associated X protein): acts upstream of or within, IDA PMID:8358790
- Ctnna1 (catenin alpha 1): acts upstream of or within, IMP (positively regulates extrinsic apoptotic signaling pathway in absence of ligand) PMID:22411810
- Dapk3 (death-associated protein kinase 3): involved in, ISO
- Htra2 (HtrA serine peptidase 2): involved in, IEA; ISO
- Inhba (inhibin beta-A): involved in, ISS; IEA; ISO
- Jak3 (Janus kinase 3): involved in, IMP PMID:16020505
- Nf1 (neurofibromin 1): acts upstream of or within, IMP (positively regulates extrinsic apoptotic signaling pathway in absence of ligand) PMID:15039234
- Ppp1ca (protein phosphatase 1 catalytic subunit alpha): acts upstream of or within, IMP PMID:12115603
- Ppp2r1a (protein phosphatase 2, regulatory subunit A, alpha): acts upstream of or within, IMP PMID:12944463
- Ppp2r1b (protein phosphatase 2, regulatory subunit A, beta): involved in, IEA; ISO
- Ret (ret proto-oncogene): involved in, ISO
- Srpx (sushi-repeat-containing protein): acts upstream of or within, IMP PMID:17088259
- Tgfb2 (transforming growth factor, beta 2): acts upstream of or within, IDA (positively regulates extrinsic apoptotic signaling pathway in absence of ligand) PMID:8206089
- Unc5b (unc-5 netrin receptor B): involved in, ISO
- Wwox (WW domain-containing oxidoreductase): acts upstream of or within, IDA PMID:19366691
